Organism: Homo sapiens
Source: Harmonizome dataset GAD Gene-Disease Associations
Set type: disease
Association: gene-disease associations curated from genetic association studies
Measurement: genetic association by data aggregation from genome-wide association and other genetic association studies

Genes (1):
NOS1

Gene set: infantile hypertrophic pyloric stenosis.
This condition is caused by diffuse hypertrophy and hyperplasia of the smooth muscle of the antrum of the stomach and pylorus. It usually occurs in infants aged 2-8 weeks. The pyloric muscle hypertrophy results in narrowing of the pyloric canal, which can then become easily obstructed. Genetic studies have identified susceptibility loci for infantile hypertrophic pyloric stenosis (IHPS) and molecular studies have concluded that smooth muscle cells are not properly innervated in this condition. (Experimental Factor Ontology, EFO_0004707)
